# cellular response to drug

Organism: Mus musculus
Source: miEAA, miRPathDB GO Biological process mature

microRNAs (2):
mmu-miR-142a-5p, mmu-miR-186-5p
